# glucosamine kinase activity

Organism: Bos taurus
Source: Gene Ontology annotations
Aspect: molecular function
Evidence codes: IEA electronic annotation; ISS sequence or structural similarity

Catalysis of the reaction: ATP + D-glucosamine = ADP + D-glucosamine 6-phosphate + H+.

Genes annotated directly (1):
- HK1 (hexokinase 1): enables, ISS; IEA

Identifier: GO:0047931
Parent terms: is a kinase activity; is a phosphotransferase activity, alcohol group as acceptor
